Organism: Homo sapiens
Source: Harmonizome dataset COMPARTMENTS Text-mining Protein Localization Evidence Scores 2025
Set type: cellular component
Association: protein-cellular component associations from automated text-mining of biomedical literature
Measurement: association by text-mining

Genes (337):
SFTPA2, CDC42, EXOC7, EXOC1, SPZ1, EXOC6, EXOC8, RAB40AL, EXOC3, MYH14, SIRT2, ESPL1, SEPTIN7, CBLN1, EXOC4, CDC14A, RABIF, EXOC5, MID2, ARHGAP1, EXOC2, USP1, CLIP1, SIRT1, OLAH,
WAS, SYNGAP1, PFN4, PFN3, MYO5A, SNCAIP, PFN1, PMM1, HASPIN, RTN1, MYO5B, SHD, FMN2, FRRS1, MYO5C, TPM1, BIN1, WASL, MAP2K2, LIN9, TRIP10, KDELR1, RTN2, ZNF470, NAA80,
CCNL2, CDC16, PEX3, RAB11A, ARPC1A, SLCO6A1, SLC6A4, RAP1A, PRMT5, CST8, CDC34, ARHGDIG, NSF, MYL1, PIGQ, PAICS, RAB8A, AMPH, ANLN, HTATIP2, UBR1, GIT2, PYM1, RAB1A, VTI1B,
CKS1B, PTPRA, NCK1, TCP1, SUCLG2, MAP2K1, EPRS1, DNAJB1, ARL10, ITPR1, CCDC158, PGK1, PLEK2, GUK1, SNAP91, PLEK, USO1, SLC9B1, STARD13, RINL, CDK1, FUS, DYRK1A, SUGCT, SEC62,
MAPKAPK3, DENND2B, NIM1K, SEPSECS, PAK4, AMN, SLA2, CORO7-PAM16, ARHGDIB, BAIAP2, TWF2, ARF3, RAB43, CTDSPL, USP6, FNBP1, CASP4, ARRDC5, ARL6IP6, CHGA, GDI1, MYC, RAB6A, SGSM3, RAB36,
GABARAPL2, CNMD, GYPB, GABARAPL1, DNM1L, CDC27, THAP4, STIP1, TWF1, ROM1, AKT1, FUT2, POLI, RHOD, RAP2B, LSG1, SERPINB3, RO60, HSPA4, TBATA, HTN3, CDC5L, USP6NL, NPHS1, NMT1,
WIPF1, RGS21, ZPLD1, MAP3K4, CHIT1, HSP90AB1, HDAC8, PPP4R3B, MAP3K1, TRAPPC4, HSP90AA1, RGS8, RGS20, RGS17, CDC20, IL4I1, PTGES2, ARHGDIA, RGS11, PMCH, RHOA, CDC7, TBL1X, AGFG1, RGS18,
RGS12, CHIA, PRKACG, RGS10, MOGS, PRKCA, PRKACB, RFC5, RGS6, CHD7, GRAMD2A, NEDD4L, VPS28, RGS5, ARHGEF1, RGS16, RGS7, COG3, GFM1, GRIK4, ACVR1, DGKQ, ITM2C, ARHGEF6, DNAH8,
CFL2, SH3YL1, GOLPH3, RGS19, RAB5A, TADA1, SERTAD3, SPTLC1, MBOAT2, CLN3, ARF6, CFB, CSE1L, PLIN3, SNAP25, RNF7, PCYT1A, DGCR6L, PACC1, PLAA, ADCY10, PYCR1, PYDC1, STK24, YKT6,
SEPTIN3, CALML4, CALML6, CALML5, STK39, CALML3, BNIP1, RGS1, LTN1, CDC23, UBE2D2, CREB3L4, ZFYVE19, MCF2, RAD17, CENPE, DNAJC2, HEMGN, HOOK1, CALM3, NDE1, ECE1, MAL2, SERPINA4, PHGDH,
RAC2, DIAPH3, CCZ1B, FES, IMMT, RGS4, CUBN, BUB1B-PAK6, MICAL1, CLPB, COL4A3, SIKE1, VPS72, HDAC3, LSM4, ARF1, GRAMD1A, SEPTIN5, NUDT10, STIMATE, NEK3, RAD52, SRC, KCNN4, PLB1,
VCX, DNM1, CLPP, EIF1B, HDAC2, H1-0, ARL3, CHEK2, ATP6V1G3, SEC61A1, RABGEF1, RABGAP1, HDAC1, RPS10, DGKA, SNCA, SCRN1, NUP93, TBC1D2B, RTN3, CYTIP, CLTC, C2CD2L, PIP4K2C, RIC1,
SPIRE2, MSMB, RILPL2, DNAJB8, MCHR2, MOCS3, ORM1, TRAPPC5, TPSAB1, ESYT3, VPS36, VPS4A, ARL4A, RUFY1, RAB5B, PPP2R3B, H3-7, H3-5, H3C13, FYRD1, H3-4, CACTIN, TRAPPC6A, H3C7, H3-3B,
ICE2, TRAPPC1, SPO11, CDV3, CLINT1, FASTKD4, CRYBG1, SEPTIN4, DHFR, RALA, MICALL2, PEPD

Gene set: Polarisome
Protein complex that plays a role in determining cell polarity by directing the localized assembly of actin filaments at polarization sites; in Saccharomyces the polarisome includes Bni1p, Spa2p, Pea2p, and Bud6p. (Gene Ontology, GO_0000133)
Link: http://amigo.geneontology.org/amigo/term/GO:0000133
